Organism: Caenorhabditis elegans
Source: Gene Ontology annotations
Aspect: biological process
Evidence codes: IMP mutant phenotype

Genes annotated directly (1):
- ced-9 (Apoptosis regulator ced-9): involved in, IMP (occurs in body wall muscle cell; happens during WBls:0000041) PMID:18827010

GO term: positive regulation of mitochondrial fusion
Any process that increases the frequency, rate or extent of merging of two or more mitochondria within a cell to form a single compartment.
Identifier: GO:0010636
Parent terms: is a regulation of mitochondrial fusion; is a positive regulation of organelle organization; is a positive regulation of developmental process
Regulates: positively regulates mitochondrial fusion
